pemphigus vulgaris
Homo sapiens, DISEASES (Jensen lab), experiments channel; confidence from 1 to 5

A pemphigus characterized by autosomal dominant blisters and erosions on the skin and mucous membranes erosions cause by autoantibodies to intercellular cement substance.

Identifier: DOID:0060851
Synonyms: familial pemphigus vulgaris
Parent terms: is a pemphigus

Genes annotated directly (3):
- UBASH3B (ubiquitin associated and SH3 domain containing B): confidence 1, TIGA
- HLA-DRB5 (major histocompatibility complex, class II, DR beta 5): confidence 1, TIGA
- HLA-DOB (major histocompatibility complex, class II, DO beta): confidence 1, TIGA

Genes annotated directly: confidence 2, TIGA (4):
- HLA-DQA1 (major histocompatibility complex, class II, DQ alpha 1)
- HLA-DRB1 (major histocompatibility complex, class II, DR beta 1)
- HLA-DQB2 (major histocompatibility complex, class II, DQ beta 2)
- HLA-DQA2 (major histocompatibility complex, class II, DQ alpha 2)
